Organism: Homo sapiens
Source: Orphanet rare diseases and associated genes

Associated genes (1):
- ALG12 (ALG12 alpha-1,6-mannosyltransferase): disease-causing germline mutation(s) (loss of function), PMID:20301507

Disease: ALG12-CDG
A form of congenital disorders of N-linked glycosylation characterized by facial dysmorphism (prominent forehead, large ears, thin upper lip), generalized hypotonia, feeding difficulties, moderate to severe developmental delay, progressive microcephaly, frequent upper respiratory tract infections due to impaired immunity with decreased immunoglobulin levels, and decreased coagulation factors. Additional features include hypogonadism with or without hypospadias in males, skeletal anomalies, seizures and cardiac anomalies in some cases. The disease is caused by loss of function mutations of the gene ALG12 (22q13.33).
Identifier: ORPHA:79324
Parent terms: is a Disorder of protein N-glycosylation; is a Congenital disorder of glycosylation with neurological involvement; is a Rare syndromic intellectual disability without multiple congenital anomalies/dysmorphic syndrome
